# collagen receptor activity

Organism: Bos taurus
Source: Gene Ontology annotations
Aspect: molecular function
Evidence codes: IEA electronic annotation

Combining with a collagen and transmitting the signal from one side of the membrane to the other to initiate a change in cell activity.

Genes annotated directly (3):
- GP6 (glycoprotein VI platelet): enables, IEA
- ITGA11 (integrin subunit alpha 11): enables, IEA
- OSCAR (osteoclast associated Ig-like receptor): enables, IEA

Further genes annotated to more specific terms (2):
DDR1 DDR2

Identifier: GO:0038064
Synonyms: transmembrane collagen receptor activity
Parent terms: is a transmembrane signaling receptor activity
Child terms with annotated genes: protein tyrosine kinase collagen receptor activity (2)
